Relations of Homo sapiens EXTL2 in curated interaction databases, through Pathway Commons

EXTL2 interacts with ADPGK (IntAct/BioGRID) [PMID 28514442]; AOC3 (IntAct/BioGRID) [PMID 28514442, 33961781]; ATP2A3 (BioGRID) [PMID 33961781]; C1orf54 (BioGRID) [PMID 33961781]; C3orf52 (BioGRID) [PMID 33961781]; CCL3 (BioGRID) [PMID 33961781]; CCL4 (BioGRID) [PMID 33961781]; CCL4L1 (BioGRID) [PMID 33961781]; CCL4L2 (BioGRID) [PMID 33961781]; CHRNA3 (IntAct/BioGRID) [PMID 28514442]; CLEC2B (BioGRID) [PMID 33961781]; CLU (IntAct/BioGRID) [PMID 28514442, 33961781]; CSGALNACT2 (IntAct/BioGRID) [PMID 28514442, 33961781]; EMC1 (BioGRID) [PMID 27342126]; EMC2 (BioGRID) [PMID 27342126]; ENTPD2 (BioGRID) [PMID 33961781]; GFAP (IntAct) [PMID 32814053]; GJC1 (IntAct/BioGRID) [PMID 26186194, 28514442]; GOLT1B (IntAct/BioGRID) [PMID 26496610]; HLA-DRA (BioGRID) [PMID 33961781]; HLA-DRB1 (BioGRID) [PMID 33961781]; IPPK (IntAct/BioGRID) [PMID 28514442]; JPH3 (IntAct) [PMID 32814053]; KCNA10 (IntAct/BioGRID) [PMID 28514442, 33961781]; KCNK1 (BioGRID) [PMID 33961781].
EXTL2 interacts with LPAR1 (BioGRID) [PMID 26186194, 33961781]; MDFI (BioGRID) [PMID 33961781]; MGAT4C (IntAct/BioGRID) [PMID 28514442]; MMGT1 (BioGRID) [PMID 27342126]; NCR3 (BioGRID) [PMID 33961781]; NRSN1 (BioGRID) [PMID 33961781]; PDGFRA (BioGRID) [PMID 33961781]; PRPH2 (BioGRID) [PMID 33961781]; RAMP3 (BioGRID) [PMID 33961781]; SAAL1 (BioGRID) [PMID 33961781]; SCGB2A2 (BioGRID) [PMID 33961781]; SCGN (BioGRID) [PMID 33961781]; SCN3B (IntAct/BioGRID) [PMID 28514442, 33961781]; SEC62 (BioGRID) [PMID 33961781]; SLC22A9 (IntAct/BioGRID) [PMID 28514442]; SLC39A4 (BioGRID) [PMID 33961781]; SLC39A5 (IntAct/BioGRID) [PMID 28514442, 33961781]; SLC39A8 (IntAct/BioGRID) [PMID 28514442]; SPPL2B (IntAct/BioGRID) [PMID 28514442, 33961781]; SPRED1 (IntAct) [PMID 32814053]; TGOLN2 (BioGRID) [PMID 35696571]; TMPRSS13 (BioGRID) [PMID 33961781]; TRIM54 (IntAct/BioGRID) [PMID 31391242]; TSPAN1 (BioGRID) [PMID 33961781]; TSPAN15 (BioGRID) [PMID 33961781].
EXTL2 interacts with TYROBP (BioGRID) [PMID 33961781].